RPL17
Homo sapiens, Enrichr library huMAP

Set type: proteins that physically interact with the named protein or belong to its complex
Resource: http://proteincomplexes.org/

Genes (48):
- RBM28 (RNA binding motif protein 28)
- UPF1 (UPF1 RNA helicase and ATPase)
- RPF2 (ribosome production factor 2 homolog)
- DDX21 (DExD-box helicase 21)
- MYBBP1A (MYB binding protein 1a)
- LARP1 (La ribonucleoprotein 1, translational regulator)
- RPL26L1 (ribosomal protein L26 like 1)
- MRPS22 (mitochondrial ribosomal protein S22)
- MRTO4 (MRT4 homolog, ribosome maturation factor)
- RPS5 (ribosomal protein S5)
- MRPS26 (mitochondrial ribosomal protein S26)
- NIP7 (nucleolar pre-rRNA processing protein NIP7)
- GNL3 (G protein nucleolar 3)
- DDX27 (DEAD-box helicase 27)
- MOV10 (Mov10 RNA helicase)
- DHX57 (DExH-box helicase 57)
- RRS1 (regulator of ribosome synthesis 1)
- NOP53 (NOP53 ribosome biogenesis factor)
- IGF2BP3 (insulin like growth factor 2 mRNA binding protein 3)
- RIOX2 (ribosomal oxygenase 2)
- RPS17 (ribosomal protein S17)
- DHX30 (DExH-box helicase 30)
- RPL7L1 (ribosomal protein L7 like 1)
- FTSJ3 (FtsJ RNA 2'-O-methyltransferase 3)
- EBNA1BP2 (EBNA1 binding protein 2)
- HERC5 (HECT and RLD domain containing E3 ubiquitin protein ligase 5)
- DDX47 (DEAD-box helicase 47)
- DKC1 (dyskerin pseudouridine synthase 1)
- PABPC4 (poly(A) binding protein cytoplasmic 4)
- ZC3HAV1 (zinc finger CCCH-type containing, antiviral 1)
- RPL36A (ribosomal protein L36a)
- GTPBP4 (GTP binding protein 4)
- RRP8 (ribosomal RNA processing 8)
- RPL26 (ribosomal protein L26)
- REXO4 (RNA exonuclease 4)
- DDX24 (DEAD-box helicase 24)
- RRP9 (ribosomal RNA processing 9, U3 small nucleolar RNA binding protein)
- RRP1B (ribosomal RNA processing 1B)
- LLPH (LLP homolog, long-term synaptic facilitation factor)
- LYAR (Ly1 antibody reactive)
- TSR1 (TSR1 ribosome maturation factor)
- STAU2 (staufen double-stranded RNA binding protein 2)
- ZNF771 (zinc finger protein 771)
- PES1 (pescadillo ribosomal biogenesis factor 1)
- NOP16 (NOP16 nucleolar protein)
- ZNF622 (zinc finger protein 622)
- NSA2 (NSA2 ribosome biogenesis factor)
- CCDC137 (coiled-coil domain containing 137)
